microRNA set: ANAPC4
Species: Homo sapiens
Database: miEAA, NPInter mature

microRNAs (3):
hsa-miR-182-3p hsa-miR-31-5p hsa-miR-367-3p
